GO term: L-cysteine desulfhydrase activity
Species: Arabidopsis thaliana
Database: Gene Ontology annotations
Description: Catalysis of the reaction: L-cysteine + H2O = hydrogen sulfide + pyruvate + NH4+ + H+.
Identifier: GO:0080146
Parent terms: is a carbon-sulfur lyase activity
Aspect: molecular function
Evidence codes: IBA biological aspect of ancestor; IDA direct assay; IEA electronic annotation; TAS traceable author statement

Genes annotated directly (3):
- AT3G26115 (Pyridoxal-5'-phosphate-dependent enzyme family protein): enables, TAS PMID:17853358
- DES1 (L-cysteine desulfhydrase 1): enables, IDA PMID:19955263
- LCD (Pyridoxal phosphate (PLP)-dependent transferases superfamily protein): enables, IDA PMID:22816429; IEA; IBA
